# mir199b5p

Organism: Homo sapiens
Source: Harmonizome dataset GeneRIF Biological Term Annotations
Set type: biological term
Association: gene-biological term associations from literature-supported statements describing functions of genes
Measurement: association by literature curation

Genes (11):
- DDR1 (discoidin domain receptor tyrosine kinase 1)
- ERBB2 (erb-b2 receptor tyrosine kinase 2)
- GATA1 (GATA binding protein 1)
- JAG1 (jagged canonical Notch ligand 1)
- MIR133A1 (microRNA 133a-1)
- MIR139 (microRNA 139)
- MIR142 (microRNA 142)
- MIR199B (microRNA 199b)
- NFE2 (nuclear factor, erythroid 2)
- NOTCH1 (notch receptor 1)
- PODXL (podocalyxin like)
